Organism: Homo sapiens
Source: miEAA, miRTarBase mature

microRNAs (1):
- hsa-miR-10b-5p

microRNA set: ADRA1B
